Organism: Mus musculus
Source: Enrichr library MGI Mammalian Phenotype Level 4 2024
Set type: genes associated with a phenotype
Resource: http://www.informatics.jax.org/

Genes (20):
Alx1, Bbs5, Bmp5, Cpap, Dym, Fgfr2, Fgfr3, Hmga2, Kras, Map2k1, Mmp14, Mmp16, Npr2, Pappa2, Pfas, Ptpn11, Rpl5, Rps6ka3, Smoc2, Sox9

Set: Decreased Cranium Length MP:0011862
